# positive regulation of apoptotic DNA fragmentation

Organism: Macaca mulatta
Source: Gene Ontology annotations
Aspect: biological process
Evidence codes: IEA electronic annotation

Any process that activates or increases the frequency, rate or extent of apoptotic DNA fragmentation.

Genes annotated directly (1):
- IL6 (interleukin 6): involved in, IEA

Identifier: GO:1902512
Synonyms: positive regulation of DNA catabolic process during apoptosis; positive regulation of DNA catabolism during apoptosis; positive regulation of DNA fragmentation involved in apoptotic nuclear change; positive regulation of endonucleolytic DNA catabolic process involved in apoptosis; up regulation of apoptotic DNA fragmentation; up regulation of DNA catabolic process during apoptosis
Parent terms: is a regulation of apoptotic DNA fragmentation; is a positive regulation of DNA catabolic process
Regulates: positively regulates apoptotic DNA fragmentation
